ASCL3 (achaete-scute family bHLH transcription factor 3)
Homo sapiens, ChEA3 tissue library, breast

Content: genes co-expressed with the factor in samples of this tissue

Co-expressed genes (300):
ZPLD1, RP1-197O17.3, RP6-166C19.16, ZNF355P, RP11-1037D22.1, RP11-358N4.5, MTCO3P27, RPS27P26, RP11-774G5.1, SLC4A1APP2, AC009969.1, CTD-2347I17.1, AL596220.1, LSM1P2, ARL5AP4, RP11-983G14.2, RP11-417J1.3, TRIM64, DEFB127, MTND4LP12, RP1-215K18.4, KCTD10P1, PGBD4P5, MRPS18CP6, CTD-2151A2.3,
PTGES3P5, LIPT1P1, MTND3P16, RP11-843B15.1, TXNP2, CTA-369K23.1, GS1-600G8.4, NF1P1, RP1-37N7.6, RP11-554L12.2, IGFL1, RP11-313I2.6, KRTAP19-9P, RP11-241F15.3, RP4-808O4.2, RP11-134C1.1, CTD-2194M22.1, RP11-25L5.2, DEFB105A, OR5AC4P, UBQLN1P1, AF228730.8, ZC2HC1B, RP11-728D14.6, RP11-397G17.1,
RP11-462B18.3, DEFB1, RP11-259P15.4, RP3-416J7.1, NOXO1, AC104651.3, MTND4LP25, RP11-316E14.2, RP11-428G5.6, RP11-74D7.1, RP11-626K17.2, VDAC1P12, RP11-494I9.1, GTF3AP5, VN1R25P, KRABD5P1, TMPRSS11E, RP3-491M17.1, ATP4B, OR8K3, RP11-535E8.2, AGTR2, CLDN10, RAD17P2, PWWP2AP1,
SLCO6A1, SOSTDC1, RP11-91J3.1, RP11-393B14.2, GHC-1077H7.2, MRGPRX2, RP11-89C3.2, TAS2R7, RP11-10A7.1, MTCO2P19, RP11-356M17.1, RP11-16E18.1, DEFA10P, RP11-303G3.10, OR11H5P, PRPS1P1, FOXI1, RP11-600G3.1, ATP5F1AP4, PNPT1P2, CTA-85E5.7, RP11-521C20.1, CRABP1, RP11-756P10.7, CTC-232P5.4,
AB019438.66, SNORC, KRTAP8-2P, TECRL, OR51I2, RP11-467L19.11, MTND1P19, KRTAP4-11, NCMAP, RP1-90J4.2, RPL12P48, ATP6V1G3, TNPO1P2, RP11-173M1.3, RIPPLY2, OR2M2, RP11-389C8.1, MS4A13, DEFB133, NXF4, TRIM43CP, OR5BL1P, PI3, RP4-792G4.3, NUDT16L2P,
PGAM1P11, RP11-132E11.4, RP6-99M1.1, RP11-368M16.7, CTB-16J4.1, RP11-448K10.1, IRX1P1, NECTIN4-AS1, RP11-598F17.2, OR6C71P, SMPX, GS1-466O4.2, HAUS6P2, RP11-566F5.1, RP11-362M19.1, RPL36AP53, LTF, BTG4, RP11-574M7.1, AP006294.2, RPS4XP5, RP11-474C8.5, UBTFL8, RP11-438O11.1, RP11-74E24.2,
RP11-866E20.1, ANKRD20A17P, ANKRD20A8P, MMP12, RP4-791C19.1, VDAC1P5, NEURL3, GCHFR, RP1-223D17.1, TMEM213, RP11-624D20.1, MTND5P31, AC009091.1, RP11-317M22.1, RPL21P47, MTCO3P39, MTCYBP31, ST13P13, RPTN, RP11-408E1.1, BNIP3P6, AL357140.1, ANO4, DGKI, ULK4P3,
AC024162.2, RP11-313I2.10, TRIM49D1, RP11-196I18.2, NF1P2, ZFRP1, MGP, RP11-129O7.2, RP11-11L12.2, AC005609.2, CA3, DEFB112, RP11-78E6.1, FBXL21P, C1orf105, MRPS10P1, AC062016.3, NMNAT1P4, KCNH5, RP11-409C19.2, TAFA4, RP13-266I11.1, RP4-620F22.3, OR5AR1, FAM91A3P,
RP11-510M2.4, ARHGAP42P2, CTB-51E13.1, MAGEC3, ATP6V1B1, PGBD4P6, OR6Y1, MTCO2P20, GCG, KRTAP19-7, RP11-400G3.5, NGFR, IGHV3-29, WDR49, RPS29P24, AP002962.1, LHFPL5, CYP46A1, SYCP1, EFCAB6, MEP1A, ACTBL2, WFDC2, SNRPGP12, VN1R65P,
SLPI, RP1-136J15.5, BNIP3P24, RP11-2G1.2, CIBAR2, RP11-681H10.1, AC006133.3, CFTR, LOXL4, AC079781.7, UBE3AP2, ZNF519P2, RP11-204M4.1, RP1-81D8.5, KLK8, MTCYBP9, BNIP3P20, KCNA1, RP11-122L4.2, RP11-511P7.4, BBOX1, RP1-92C4.1, IGHVIII-20-2, MRE11P1, OR5I1,
OR5M8, RP11-65B7.2, ZNF233, RP11-46I8.4, PAGE3, TRIM51FP, RP11-467J12.4, CCDC148, LYNX1, RP13-313G19.2, KRTAP8-3P, CTD-2114J12.1, COL6A4P2, AC002542.2, RP11-360O19.1, AC010731.4, LRRC9, ANKRD30BP2, SLC34A2, IGHD3-10, CARS1P1, CTAGE3P, IGHVII-33-1, CHEK2P2, RHOXF2,
NIPA2P2, FABP5P15, GABRP, CALM2P4, GMDS, CFAP47, TMC2, RPSAP59, CLEC12B, HADH, DPY19L2P1, PROM1, CDC27P1, KLK10, MMP7, OR10U1P, CTD-2293H3.3, TMEM238, MTCO2P3, IRX1, ACTR3BP5, TMEM45A, NIP7P2, FOXD4L5, FGFBP2
